GO term: heart field specification
Species: Rattus norvegicus
Database: Gene Ontology annotations
Description: The process that results in the delineation of a specific region of the lateral mesoderm into the area in which the heart will develop.
Identifier: GO:0003128
Parent terms: is a specification of animal organ identity; part of heart formation
Child terms with annotated genes: primary heart field specification (3); secondary heart field specification (11)
Aspect: biological process
Evidence codes: ISO sequence orthology

Genes annotated directly (1):
- Ext1 (exostosin glycosyltransferase 1): acts upstream of or within, ISO

Further genes annotated to more specific terms (11):
- Axin2 (axin 2)
- Bmp4 (bone morphogenetic protein 4)
- Foxh1 (forkhead box H1)
- Isl1 (ISL LIM homeobox 1)
- Lrp2 (LDL receptor related protein 2)
- Mef2c (myocyte enhancer factor 2C)
- Mesp1 (mesoderm posterior bHLH transcription factor 1)
- Rbpj (recombination signal binding protein for immunoglobulin kappa J region)
- Smarcd3 (SWI/SNF related BAF chromatin remodeling complex subunit D3)
- Wnt11 (Wnt family member 11)
- Wnt5a (Wnt family member 5A)
